anagrelide
Homo sapiens, DSigDB

Evidence: text mining of abstracts

Genes named with it (2):
- IFNA17 (interferon alpha 17): PMID 21294321, 22051530, 22051530, 24426359, 21416861, 22784966
- JAK2 (Janus kinase 2): PMID 24426359, 22418850, 22160037, 21416861, 23808749, 20586925
